Gene list: adenocarcinoma
Species: Homo sapiens
Database: Enrichr library OMIM Expanded
Set type: genes associated with a disease
Resource: http://www.omim.org/downloads

Genes (83):
ADCY1, ADCY2, ADCY5, ADORA2A, ADRB2, AHR, AIP, AKAP13, APC, ARHGEF4, ARNT, AXIN2, BUB1, CAV1, CAV3, CCND1, CDK1, CDX2, CEBPA, CGA, CREB1, CREBBP, CRHR1, CSNK2A1, CSNK2A2,
CTBP1, CTNNB1, CXCR2, DRD1, DRD2, EGFR, EP300, ERBB2, FOS, FUS, GIPC1, GNAI2, GNAQ, GNAS, GTF2B, HDAC2, HMGA2, HNF1A, HNF1B, HNF4A, HSP90AA1, IGF1R, IQGAP1, JAK1, JAK2,
KLF6, KPNA2, LHB, LHCGR, MEN1, NCOR2, NFKB1, NHERF1, NR2F1, OPRD1, PIK3R1, PLAG1, POU2F1, PPARA, PPP2CA, PRKACA, PRKN, PTGIR, PTK2, PTPN13, PTPRK, PTPRU, RAD54B, RAD54L, RELA,
RGS18, SMAD1, STAT3, TFAP2A, THRA, TSHB, TSHR, VIPR1
